GO term: tRNA destabilization
Species: Mus musculus
Database: Gene Ontology annotations
Description: Any process that decreases the stability of a tRNA molecule, making it more vulnerable to degradative processes.
Identifier: GO:0036417
Parent terms: is a regulation of tRNA stability; is a RNA destabilization; is a positive regulation of tRNA catabolic process
Aspect: biological process
Evidence codes: IDA direct assay

Genes annotated directly (1):
- Ang (angiogenin, ribonuclease, RNase A family, 5): involved in, IDA PMID:33986151
